nucleoside monophosphate biosynthetic process
Mus musculus, Gene Ontology annotations

The chemical reactions and pathways resulting in the formation of a nucleoside monophosphate, a compound consisting of a nucleobase linked to a deoxyribose or ribose sugar esterified with phosphate on the sugar.

Identifier: GO:0009124
Synonyms: nucleoside monophosphate anabolism; nucleoside monophosphate biosynthesis; nucleoside monophosphate formation; nucleoside monophosphate synthesis
Parent terms: is a nucleoside monophosphate metabolic process; is a nucleoside phosphate biosynthetic process
Child terms with annotated genes: purine nucleoside monophosphate biosynthetic process (26); pyrimidine nucleoside monophosphate biosynthetic process (21); ribonucleoside monophosphate biosynthetic process (38); deoxyribonucleoside monophosphate biosynthetic process (14)
Aspect: biological process
Evidence codes: IDA direct assay

Genes annotated directly (1):
- Entpd8 (ectonucleoside triphosphate diphosphohydrolase 8): acts upstream of or within, IDA PMID:15122917

Further genes annotated to more specific terms (50):
Ada, Adk, Adsl, Adss1, Adss2, Ampd1, Ampd2, Ampd3, Aprt, Atic, Cad, Cda, Dck, Dctd, Dguok, Dhodh, Dut, Gart, Gmpr, Gmpr2, Gmps, Hprt1, Impdh1, Impdh2, Nme1,
Nme2, Nme3, Nudt2, Paics, Pfas, Pnp, Ppat, Prps1, Prps1l1, Prps1l3, Prps2, Rfk, Rrm1, Rrm2, Shmt1, Tk1, Tk2, Tyms, Uck1, Uck2, Uckl1, Umps, Upp1, Upp2, Uprt
